Organism: Drosophila melanogaster
Source: TransmiR v3, ChIP-seq

Level 1: binding at a predicted promoter (190):
dme-bantam, dme-let-7, dme-mir-1, dme-mir-10, dme-mir-100, dme-mir-1000, dme-mir-1001, dme-mir-1003, dme-mir-1005, dme-mir-1006, dme-mir-1007, dme-mir-1009, dme-mir-1010, dme-mir-1012, dme-mir-1013, dme-mir-1015, dme-mir-1016, dme-mir-10404, dme-mir-11, dme-mir-11182, dme-mir-12, dme-mir-124, dme-mir-125, dme-mir-13a, dme-mir-13b-1,
dme-mir-13b-2, dme-mir-14, dme-mir-184, dme-mir-190, dme-mir-193, dme-mir-2279, dme-mir-2281, dme-mir-2282, dme-mir-2283, dme-mir-2489, dme-mir-2491, dme-mir-2492, dme-mir-2493, dme-mir-2494, dme-mir-2495, dme-mir-2496, dme-mir-2497, dme-mir-2498, dme-mir-2500, dme-mir-2501, dme-mir-252, dme-mir-2535b, dme-mir-263a, dme-mir-275, dme-mir-276a,
dme-mir-277, dme-mir-278, dme-mir-279, dme-mir-281-1, dme-mir-281-2, dme-mir-282, dme-mir-283, dme-mir-284, dme-mir-286, dme-mir-2a-1, dme-mir-2a-2, dme-mir-2b-1, dme-mir-2b-2, dme-mir-2c, dme-mir-3, dme-mir-303, dme-mir-304, dme-mir-305, dme-mir-306, dme-mir-307a, dme-mir-308, dme-mir-309, dme-mir-310, dme-mir-311, dme-mir-312,
dme-mir-313, dme-mir-315, dme-mir-317, dme-mir-318, dme-mir-31a, dme-mir-33, dme-mir-34, dme-mir-3641, dme-mir-3642, dme-mir-3643, dme-mir-3644, dme-mir-3645, dme-mir-375, dme-mir-4, dme-mir-4910, dme-mir-4911, dme-mir-4912, dme-mir-4913, dme-mir-4914, dme-mir-4915, dme-mir-4918, dme-mir-4919, dme-mir-4940, dme-mir-4941, dme-mir-4942,
dme-mir-4943, dme-mir-4944, dme-mir-4945, dme-mir-4946, dme-mir-4948, dme-mir-4949, dme-mir-4951, dme-mir-4952, dme-mir-4953, dme-mir-4954, dme-mir-4955, dme-mir-4956, dme-mir-4957, dme-mir-4958, dme-mir-4960, dme-mir-4961, dme-mir-4962, dme-mir-4964, dme-mir-4965, dme-mir-4967, dme-mir-4968, dme-mir-4969, dme-mir-4970, dme-mir-4971, dme-mir-4972,
dme-mir-4973, dme-mir-4974, dme-mir-4975, dme-mir-4977, dme-mir-4978, dme-mir-4980, dme-mir-4981, dme-mir-4982, dme-mir-4984, dme-mir-4985, dme-mir-4987, dme-mir-5, dme-mir-6-1, dme-mir-6-2, dme-mir-6-3, dme-mir-7, dme-mir-79, dme-mir-8, dme-mir-87, dme-mir-929, dme-mir-92a, dme-mir-92b, dme-mir-9369, dme-mir-9370, dme-mir-9371,
dme-mir-9372, dme-mir-9373, dme-mir-9374, dme-mir-9375, dme-mir-9377, dme-mir-9378, dme-mir-9379, dme-mir-9380, dme-mir-9382, dme-mir-9384, dme-mir-9385, dme-mir-9388, dme-mir-954, dme-mir-958, dme-mir-965, dme-mir-966, dme-mir-967, dme-mir-970, dme-mir-972, dme-mir-973, dme-mir-974, dme-mir-980, dme-mir-982, dme-mir-986, dme-mir-987,
dme-mir-988, dme-mir-991, dme-mir-992, dme-mir-993, dme-mir-994, dme-mir-995, dme-mir-996, dme-mir-997, dme-mir-998, dme-mir-999, dme-mir-9a, dme-mir-9b, dme-mir-9c, dme-mir-iab-4, dme-mir-iab-8

Transcription factor: eIF4E1 (eukaryotic translation initiation factor 4E1)
